pyrimidine nucleotide transmembrane transporter activity
Homo sapiens, miEAA, miRPathDB GO Molecular function mature

microRNAs (2):
hsa-miR-4534, hsa-miR-8082
